Set: pcsk2
Species: Homo sapiens
Database: Harmonizome dataset GeneRIF Biological Term Annotations
Description: proprotein convertase subtilisin/kexin type 2. This gene encodes a member of the subtilisin-like proprotein convertase family, which includes proteases that process protein and peptide precursors trafficking through regulated or constitutive branches of the secretory pathway. The protein undergoes an initial autocatalytic processing event and interacts with a neuroendocrine secretory protein in the ER, exits the ER and sorts to secretory granules, where it is cleaved and catalytically activated during intracellular transport. The encoded protease is packaged into and activated in dense core secretory granules and expressed in the neuroendocrine system and brain. This gene encodes one of the seven basic amino acid-specific members which cleave their substrates at single or paired basic residues. It functions in the proteolytic activation of polypeptide hormones and neuropeptides precursors. Single nucleotide polymorphisms in this gene may increase susceptibility to myocardial infarction and type 2 diabetes. This gene may also play a role in tumor development and progression. Alternatively spliced transcript variants encoding multiple isoforms have been observed for this gene. [provided by RefSeq, Jan 2014] (NCBI Entrez Gene Database, 5126)
Set type: biological term
Association: gene-biological term associations from literature-supported statements describing functions of genes
Measurement: association by literature curation

Genes (9):
- AKAP12 (A-kinase anchoring protein 12)
- SEMA3F (semaphorin 3F)
- JPH3 (junctophilin 3)
- CLEC16A (C-type lectin domain containing 16A)
- MYO7B (myosin VIIB)
- LAMA3 (laminin subunit alpha 3)
- PCSK2 (proprotein convertase subtilisin/kexin type 2)
- F10 (coagulation factor X)
- PITRM1 (pitrilysin metallopeptidase 1)
